Organism: Homo sapiens
Source: Harmonizome dataset COSMIC Cell Line Gene Mutation Profiles
Set type: cell line
Association: gene-cell line associations by mutation of gene in cell line
Measurement: gene mutation by data aggregation

Genes (292):
HYOU1, IGSF10, LIPM, UBQLN1, DNAJC13, RYR3, KIAA1217, SEMA3C, PTPN3, TRMT6, NDRG3, ABCC9, CEP126, IRS1, UGT3A2, CSRNP3, ST3GAL2, PACC1, RPL14, TRPC1, DRC1, MPDZ, ZSWIM8, CHD1L, SREK1IP1,
CLPX, PARD3B, UGGT2, SCYL1, LRRC49, LINC00544, PAPPA, PAF1, HCRTR2, ABCC8, ASTN1, PALM2AKAP2, IDNK, CHAF1A, PARP6, ZNF229, PCDHGA3, MBTPS1, SLC6A5, MYO5C, JARID2, OR14K1, GYG2, MEX3C, FHIP1B,
CLIP4, APOBEC4, PIDD1, TPTE, CNGA1, HEATR5A, ANKRD11, PIGV, GCK, SIN3A, CCDC116, ASTL, SLC6A2, MYO19, FLNA, PLCB3, CLDN15, TRMT2A, CDH5, B3GNT4, ROBO4, DNAH14, DLG4, OR52D1, ZHX2,
MICAL2, COBL, KAT6B, ADGRF3, SPTLC1, ZNF14, ZNF503-AS2, TP53, PEAK1, ANKRD42, PCBP3, ANP32CP, RAB40C, GOLGA6B, CTTNBP2NL, HLA-C, TSPOAP1, GOLGA8IP, BRD10, EFL1, GH2, MDN1, H2BC21, SPDYE2, MYO9A,
COPS9, CD180, ZNF493, RPH3A, ZSCAN25, ARID2, KRR1, FLG, DHRS13, RPS29, BNC1, TMEM38A, SULT1C2, CTR9, DSCAML1, CNTN5, JAML, THUMPD1, GGN, ERH, ATP10A, SKIC2, FAM149A, POFUT4, AOC2,
HMBS, DHX34, PGAP6, ZC3H13, CD248, ZNF492, PCLO, HSPB2, CD163, ZFHX4, RYR2, PTBP1, SVEP1, LILRA1, FIGLA, GPR37L1, GRIP2, FRRS1, DISP1, PKD1L3, SLC17A3, TCOF1, SALL3, ARAP3, AKAP6,
TSPYL1, CTC1, PLA2G3, ARID4A, DCLRE1A, CLASP1, CUBN, MUC16, SYNE1, ABCC10, LDB3, XYLT2, HLA-DQB1, ZNF611, GALNT13, PEX5L, WDR59, FAT4, TSC22D2, ZNF681, ZBTB38, PPP2R2D, ANKRD12, MCTP1, SALL1,
RIPOR1, MED1, SZT2, DOCK3, MCC, BRSK2, RB1CC1, TNNI3K, NFATC2, NAP1L1, LPCAT4, RING1, RIPOR2, CRTAM, SKA2, OR10H1, OGDHL, LAMB2, VMA12, RBM22, ATAD5, RNF214, CERS2, POLD4, RPL13,
ENTPD6, SLC22A13, DNAAF4, CDH11, MYO3B, DNMBP, UBXN1, OR4C13, NBAS, MYO9B, OR13C8, FBXO43, ST6GALNAC1, OR2D2, KNDC1, TTLL8, GDF7, KRTAP4-6, CHRNA10, SPA17, CAPN1, CHRNB4, EIF2AK1, POU6F2, NRCAM,
IRF5, KEAP1, GALNT6, EPPK1, PDP2, GADD45GIP1, KIRREL3, VPS13C, ITGB4, URB1, KRTAP5-5, MIA2, CRAMP1, SCN3A, ZNF253, TMEM70, MUC4, DHDH, GJA8, LRRC45, TTN, MAPK4, TMEM168, GABRA6, INSR,
PLA2G4C, FN1, HSD17B4, HAP1, HAL, ADAMTSL2, MUC12, CHAT, IFT46, ZSCAN32, PPM1A, KLK10, TAB3, COL13A1, FBN2, ZBTB39, PRRT1, NBEAL2, DNAJC21, MMP19, SPEF2, NAGLU, PFKL, KAT8, VPS18,
PLEKHJ1, L3MBTL4, MINDY4, PCDHGB1, FMN2, MAP3K6, TBC1D31, ZNF438, PCDH1, APBA2, ZRANB2, KHNYN, TOR1B, CRYBA1, SYTL3, UBR2, GPRIN2

Gene list: NB6
